# ocular pterygium-digital keloid dysplasia syndrome

Organism: Rattus norvegicus
Source: Alliance of Genome Resources disease annotations
Evidence codes: IEA electronic annotation

A syndrome characterized by aggressive circumferential ingrowth of conjunctiva beginning in early childhood that is resistant to treatment, ultimately covering the cornea and resulting in loss of vision, and digital keloid formation after minor trauma that has material basis in heterozygous mutation in the PDGFRB gene on chromosome 5q32.

Associated genes (1):
- Pdgfrb (platelet derived growth factor receptor beta): implicated via orthology, IEA based on PDGFRB (Hsa)

Identifier: DOID:0070821
Synonyms: OPDKD
Parent terms: is a autosomal dominant disease; is a syndrome; is a conjunctival disease; is a Keloid
